Organism: Homo sapiens
Source: Harmonizome dataset TargetScan Predicted Nonconserved microRNA Targets
Set type: microRNA
Association: target gene-microRNA associations predicted using nonconserved miRNA seed sequences
Measurement: association by computational motif search

Genes (600):
LAMA3, RS1, PACSIN2, NETO1, ZNF432, ZNF280D, SAMD13, TTC33, CLMN, RFX3, CASQ2, KLF11, NR1H4, MBIP, RGPD4, RGPD3, RASL11A, LGI1, RFTN1, ZNF326, CMKLR2, PLAC1, ANGPT1, RNLS, TRAPPC13,
WDR45B, OPA3, SLC11A2, GIPC2, GLS, SMAD9, SLC25A53, PDGFRL, LACTB2, TMEM237, PAICS, IFNA17, IFNA16, DNAH12, COLEC12, ARID1B, ECM2, ATG2B, ATP1B4, GPR6, KIAA0513, CTXN3, TCIM, DLX5, DMRT3,
TP63, OR2L13, NOP14, INPP5B, UTP3, SLC25A17, ZNF709, LTBP1, TUBB2A, IRX2, SESN3, NABP1, FLT1, SLC35E3, PCDH10, DHX36, SLC35A3, IGFBP1, FAM25A, CYP3A7, FBXL14, CCDC62, CD96, MIR646HG, ZBTB44,
GTF2H1, CLEC4A, FSAF1, RFK, TRIM2, TPP2, TMOD1, LYSMD3, CPNE3, ZNF441, GNAT1, ADAM22, RAF1, HELQ, CENPN, TBCEL, TMEM65, AKAP11, TAS2R20, FAM3C, RTN4, TUBA1B, EDA2R, KLF3, PAX9,
HNRNPA1L2, RUNDC3B, SAMD12, GTF3C3, CDC50A, RNMT, CHKA, TM2D3, PON2, SPPL2B, CD200R1, TEX36, CFAP91, KIFAP3, RGL1, HS3ST1, ZNF667, RPAIN, TMEM170A, B3GALNT2, ALPK2, CD200, FBXO36, NAPB, GOPC,
MAD2L1, PLEKHA5, RASAL2, NPAS3, DNA2, COL14A1, GULP1, BAG5, CHAF1B, MARCHF1, ZNRF2, SPESP1, NPY1R, PLA2G3, FAM171A1, SEC62, PPIL4, ADGRF5, ZNF22-AS1, GCOM1, RNF10, DRD1, NBAS, ARMC1, THSD7A,
PKIB, CENPF, PPP4R3A, KLK10, SFXN3, HNF4A, PLEKHB2, SAMD5, FBXO22, LIFR, SAV1, FAM199X, PCMTD2, FAM149A, TES, RIN2, CFAP97, ANGPTL2, IL17RA, ADAMTS9, LYN, DCAF16, CLECL1, GALNT8, USP28,
ELF5, RRN3, DMRTC1, PCDH8, DCDC2, TNFSF13B, HCN3, PCDHB12, OGFOD1, POLA1, DMRTC1B, DOCK4, SNX8, FAM171B, NDUFA5, OGDHL, UTRN, ASXL3, SUOX, ATOSA, TAC1, TRIM55, CLEC4M, ABHD10, ARL8B,
TRIM4, RSRC2, CNTLN, SLC17A1, GDF6, MAPDA, TUT4, ABL2, CHEK1, RAPGEFL1, ATAD1, NOL12, MMACHC, DENR, CCL4L2, ACOT13, PER3, CCL4L1, ADPRM, CNOT4, PRSS23, SNAI2, MEIG1, STON1, SP4,
GUCY1B1, OPHN1, CHRAC1, LOC100507462, RESF1, PTH2R, LCK, CD2, PPTC7, HMCN1, MEOX2, ASB15, SHISAL1, STX11, WIF1, OAT, ASAP1, FAT4, GFOD1, CCDC152, OTOA, FRZB, PCBD1, PNMA2, TRIM32,
LDB3, ITK, SLC7A6OS, KRIT1, RTL5, CA8, LUC7L3, AGPAT4, ZNF853, RBM7, RBM23, PENK, TBX19, MAP7, DPY19L1, FASLG, APPBP2, SLC6A19, IFNAR1, PARVA, RSPO3, SMIM17, BHMT2, DIPK1C, KISS1R,
JADE3, SCOC, VRK1, KBTBD8, ZNF185, THAP2, C1orf216, LY75, PPP1R3C, SLC5A3, SLC34A1, GINS1, TRIM61, PRRG4, PAK2, PSME3, TAB2, FAM120B, DNAJC27, AGR2, CAST, ABTB1, C21orf91, DRD5, HPSE2,
FBXW2, RBM34, TLE5, MTHFD2, RAB11FIP2, NEK6, CREBRF, DIDO1, PI15, ZCCHC8, FMN2, CTNNB1, SLAMF6, ZNF10, ZNF17, CGN, CCNA1, AFDN, IRAK3, TRDMT1, FKBP1A, SPINK2, PTK2B, FSHR, TMED7,
CHRDL1, CWC27, CRY1, UFSP2, BMPER, CTDSP1, TARP, PABPC1L2A, VPS35, PRSS35, SLK, RPS24, HP1BP3, FADS3, APMAP, ZNF541, BZW1, TSHR, USP24, HEMK1, FBXL7, MACROD2, VCAN, GPATCH2, TM4SF1,
NAAA, MAP6, SUPT3H, ANKRD36B, TXNDC15, SLC9A2, UFD1, ILF3, TMED10, C10orf88, CCNL2, NCAM2, RNASEH1, DOCK11, HMBOX1, BDKRB2, DCTD, SLC25A16, FBXL18, PGM3, RALA, ZNF780A, SEPHS1, FAT2, COMMD2,
NEDD4, CCSER1, API5, ORM1, ORM2, PTPRM, SFRP4, COL5A2, RTL9, ZNF519, RNF157, RNF144A, KLC1, FAABTP, AACS, PTCHD1, LSM14A, ZBTB14, RPN1, MIMS1, RAB3B, RUBCNL, GNAI3, FFAR2, CST9L,
RDH10, ZNF354C, RAB23, EPG5, CFAP65, SMIM13, CHST11, ITGA4, CTSV, HMGCS2, CLEC4D, UBQLN1, TMEM132D, LPL, LRRFIP1, PRKAR1A, F2R, ZFP64, SEC22C, GNG2, DDX39B, AURKA, SCN1A, ORAI1, MRPS6,
PLXDC1, STEEP1, SPIN2A, JPT2, RCHY1, PCSK1, SQSTM1, MGA, SPIN2B, ZNF718, H2BC21, LOXHD1, RHAG, SPCS2, TENT2, FERRY3, ICAM1, RUFY3, PRKAR2B, SAR1B, LAMP3, ITPKB, N4BP2L1, BMPR1A, TMCC3,
CTSC, TSPAN2, AFF4, KCTD16, ZNF655, INSL3, SPART, CDCA7, ELOVL4, ESPNL, GEM, WWC2, TRIP11, EFHC2, IDI2, PUDP, SPDYE1, THSD1, PLCH1, GEN1, INSIG1, BET1, TRH, C9orf72, CD209,
WFS1, NT5M, SEMA6D, TCFL5, CHSY1, ATP6V1G1, GJA1, LOC100506688, EIF2B3, LRPAP1, CCDC125, STXBP5L, PXMP4, TLL1, ZNF621, PITPNA, TDRD10, GPR68, GPR65, SNU13, CASP2, UBXN2B, OSBPL3, OSBPL2, HMGXB4,
FAM220A, MARK1, GABRA1, GPR26, HSPA4, VSIR, PRMT2IP, HSP90AA1, THBS2, ANKRD34A, HAUS3, VEZT, PRXL2A, GPR180, GMNC, AGA, TMSB15A, LYRM2, FGF5, FOXJ3, KRTAP4-1, WWC1, XPA, RAC1, CNOT6,
ZDHHC15, CDH1, AP1AR, CYTH1, SREK1, NXPH2, FPGT, CLCA4, TCAF2, SYTL2, IRF8, C19orf12, G6PC2, SLC16A12, VGLL4, RAD18, NME5, SNX18, SLC25A25, SEMA4C, ZFYVE28, WT1, NTN4, MAPK11, KIAA0319,
RNF144B, PHTF2, SHISA9, GPR83, ARMH3, MBNL3, PTDSS2, TRAK1, ZNF559, SMARCAD1, SLC2A13, RFX5, ZNF701, OPA1, PTPRCAP, ZNF460, TMEM201, TFAP2E, PLCXD1, CD109, SOWAHC, HIGD1A, DENND2D, PHLDA1, DBI,
ZNF461, MARCKS, WIPF1, CNRIP1, NISCH, ACBD3, RNF213, TWSG1, HOXA1, MPP7, AASS, FEZ2, MBL2, TMX3, TMEM43, RAB18, PXDN, VPS36, CLEC4E, RNF11, GPC3, RCCD1, RBAK, SH3GLB1, ETS2

Gene list: hsa-miR-4643
Link: http://www.targetscan.org/cgi-bin/targetscan/vert_70/targetscan.cgi?mirg=hsa-miR-4643
